Disease: short bowel syndrome
Species: Rattus norvegicus
Database: Rat Genome Database disease ontology annotations
Description: An intestinal disease that is characterized by a reduced ability to absorb nutrients due to the physical loss or the loss of function of a portion of the small and/or large intestine.
Identifier: DOID:10605
Synonyms: CLMP-RELATED CONDITION; congenital short bowel syndrome; congenital short bowel syndrome 1; CONGENITAL SHORT BOWEL SYNDROME, AUTOSOMAL RECESSIVE; CSBS; short gut syndrome
Parent terms: is a intestinal disease; is a Postoperative Complications; is a Malabsorption Syndromes
Evidence codes: IDA direct assay; IEP expression pattern; ISO sequence orthology

Genes annotated directly (4):
- Clmp (CXADR like cell adhesion molecule): ISO from OMIM; ISO from ClinVar PMID:25741868
- Insr (insulin receptor): treatment, IEP PMID:19847442
- Lep (leptin): IDA PMID:19730157
- Lepr (leptin receptor): IEP PMID:19730157
